Organism: Homo sapiens
Source: Rat Genome Database Pathway Ontology annotations
Evidence codes: EXP inferred from experiment

Genes annotated directly: EXP from SMPDB (29):
AKR1C3, ALOX12, ALOX12B, ALOX15, ALOX15B, ALOX5, CBR1, CYP2B6, CYP2C8, CYP2E1, CYP2J2, CYP2U1, CYP4A11, CYP4F2, CYP4F3, CYP4F8, EPHX2, GGT1, GPX1, LTA4H, LTC4S, PLA2G4B, PRXL2B, PTGDS, PTGES,
PTGIS, PTGS1, PTGS2, TBXAS1

Pathway: sulindac pharmacodynamics pathway
The pathway of sulindac-target interaction and of the biochemical or physiological responses to drug. Sulindac is thought to interfere with prostaglandin synthesis.
Identifier: PW:0001801
Parent terms: is a sulindac drug pathway
